Organism: Xenopus laevis
Source: Xenbase phenotype annotations

Genes whose perturbation gives this phenotype (4):
- rab7a.L (RAB7A, member RAS oncogene family L homeolog): morpholino injection PMID:34096568
- sqstm1.L (sequestosome 1 L homeolog): morpholino injection PMID:26754771; mRNA injection PMID:26754771
- tmem79.L (transmembrane protein 79 L homeolog): morpholino injection PMID:32924931
- tmem79.S (transmembrane protein 79 S homeolog): morpholino injection PMID:32924931

Phenotype: abnormal convergent extension involved in axis elongation
Abnormal convergent extension involved in axis elongation.
Identifier: XPO:0131709
